Organism: Homo sapiens
Source: ChEA3 tissue library, osteoblast
Content: genes co-expressed with the factor in samples of this tissue

Co-expressed genes (300):
SPTLC1P4, SPRR2G, HMGN2P39, RP5-1012F16.2, VCX2, RP11-986E7.2, OR4S1, SMIM11P1, RAB42P1, PSMA6P4, RP11-368M16.7, RP11-411G2.1, RP11-42O15.2, RP1-228H13.2, HMGB1P46, RP11-807H22.5, RP11-419M24.1, RPS3AP3, ART2P, LRRC53, USP17L14P, TRAV31, RP11-454P7.1, KRTAP9-9, MEI1,
RPL31P2, FGFBP1, ZNF646P1, PA2G4P3, PRSS2, OR10A5, LHX5, RP3-474G15.1, RP11-342M1.6, RPL7P19, TRAJ18, RP11-438P9.1, GLULP3, RP11-274J15.2, RP11-546B8.6, TGIF2LX, AL357140.1, RP11-1006G14.3, BP-2168N6.3, DSPP, AC010240.3, AC007204.3, SMPX, BCRP7, MYF6,
MTCO2P15, RP11-72K17.1, TBX20, KRASP1, DUX4L32, MTND5P10, EIF4A1P12, HCRTR2, TRIM64, CYCSP45, NPM1P2, LRRC74A, LAD1, RPS4XP9, PNMA5, TPT1P3, BTG1P1, RP11-491H9.3, FXYD6, KIF4CP, CIR1P3, RP11-35N6.6, RP11-480O10.2, RP11-58A17.3, RP11-677O4.5,
GLYATL1B, OR56B2, OR55B1P, ARL6IP1P2, SETP16, NDUFB8P1, AC104772.1, CTC-470C15.1, CTD-2503O16.3, XKRYP7, CSRP3, RPL23AP39, RP11-206L10.17, MED15P5, EFNA2, RP11-386I14.3, TRAJ19, RP11-451G4.2, VPS26AP1, MYB, RP11-551L14.8, HMGCLL1, AC073464.7, RPL12P18, RP11-178L8.1,
NCAM1, RP11-54I5.1, RPL7P58, MAGEA6, RPL36P20, CALM2P1, SNX18P7, VASH2, GS1-214D18.3, RPL7AP7, RP4-591B8.2, ACTB, AC140725.7, HCRT, OSTF1P1, MMP9, CBFA2T3, AC005019.2, DNMT3L, NNAT, SNRPEP9, KLHL41, MPO, OR7E66P, TUBB7P,
CKM, TAC3, MYO18B, TSPAN33, HNRNPA1P57, CHRND, VN1R42P, ST8SIA4, NOP56P2, KCTD9P6, AC006022.4, AF238380.8, FAM166AP1, FGF4, FIGLA, IL6RP1, MS4A13, OR7E83P, RP11-230C9.1, RP5-1100H13.3, RP5-831C21.1, SPIC, TRIM49D1, YY1P1, RP11-419L20.2,
RP11-320N7.1, PRRT4, MYOG, MYH7, TNNI1, KCNQ2, CBX2, OR10R3P, NES, IRS4, ASB5, ILF3, F13A1, XAGE1A, POU4F1, MYMK, KCNH2, GATA5, MYF5, CENPF, AC006548.26, AC073464.11, AP000362.1, CASP1P1, CH17-60O17.1,
CH17-60O17.4, CTD-2272G21.1, CTD-2526L21.2, CTD-2587H24.4, CTD-2651B20.2, CYP4F32P, DUX4L10, DUX4L11, DUX4L14, DUX4L15, ENSAP3, FAM8A3P, FGFR1OP2P1, GKN3P, HBZ, HMGB1P29, IGHV3-79, IGLV3-29, IGLV7-46, KRTAP8-2P, MGAT2P1, MRPL50P1, MTCO2P4, MYCLP2, NCOR1P3,
OR8S21P, PPP1R2P5, RP11-1149M3.2, RP11-130N24.2, RP11-16F15.4, RP11-179A10.3, RP11-197B12.1, RP11-294C11.11, RP11-300I6.5, RP11-366M4.14, RP11-408E5.4, RP11-432M8.19, RP11-544M22.3, RP11-636N17.1, RP11-983G14.2, RP4-607J2.1, RPP40P2, SSR1P2, TRBV12-2, TRIM43CP, UGT1A5, USP17L12, USP17L21, VDAC1P12, VN1R91P,
GAGE12C, GAGE12D, IGHV3-42, LA16C-349E11.1, MAGEB2, PPP1R26P3, RP1-66C13.4, RP11-294C11.3, RPL7P3, TRIM51BP, UNCX, VGLL2, MYOD1, C6orf15, SHD, PAX7, MYBPC1, RP6-24A23.6, GALNT13, GPR179, ELAVL2, BPIFA1, TNFRSF13C, MEPE, RP1-302G2.5,
ADGRA1, RAPSN, CHRNA1, NPY5R, CDH15, SMYD1, NCAPGP2, WT1, MYCL, BECN2, UTF1, NKX2-1, ACTC1, LBX1, DUX4L13, GH2, IGHVII-65-1, MYL1, KRT12, CIR1P2, MSTN, SAGE1, MYL2, LMNB1, L1CAM,
PAGE2, AVPR2, EPHA7, PRAME, HOXB8, CDX2, FNDC5, RP11-357K9.2, MAGEB6, GABRA3, IGFBPL1, DUSP13B, MAGEA2, CA3, HOXB6, HOXB9, BEND4, ALPK3, TNNT2, RP11-744D14.1, OR2W3, SGCA, BMP10, UTS2R, NGFR

Transcription factor: DBX2 (developing brain homeobox 2)
